Transcription factor: Batf (basic leucine zipper transcription factor, ATF-like)
Organism: Mus musculus
Source: UniBind robust binding sites (part 4 of 5)
Method: ChIP-seq peaks with a well-placed motif match, within 1000 bases of a transcription start site; from most of the collection's experiments

Genes with a site, most supported first, continued:
Insl6, Ermp1, Cstf2t, Stambpl1, Gm26902, Ifit3b, Tnks2, Marchf5, Cpeb3, Gm50132, Tll2, Pgam1, Zdhhc16, Exosc1, R3hcc1l, Gm16541, Slc25a28, Scd2, Hif1an, Poll, Dpcd, Armh3, 4930505N22Rik, Pprc1, Slc68a1,
Borcs7, Taf5, Gm50339, Slk, Xpnpep1, Smndc1, ENSMUSG00000117768, Dusp5, Gm16298, Shoc2, Bbip1, Atrnl1, Pdzd8, Gm28351, Eif3a, Grk5, Mcm10, Camk1d, Nudt5, Cdc123, Usp6nl, Itih2, Itih5, Ankrd16, Fbh1,
ENSMUSG00000075525, Mir7655, Yme1l1, Mastl, Gm13415, Gm27193, Nelfb, Sapcd2, ENSMUSG00000083043, Nacc2, Tmem250, Qsox2, Ralgds, Ak8, Spaca9, Ttf1, Gle1, Gpr107, D330023K18Rik, Prdm12, ENSMUSG00000085224, Exosc2, Bbln, Ptges2, Slc25a25,
Zbtb43, Rab14, Stom, Ggta1, Rc3h2, Zbtb6, Dennd1a, Psmb7, Arpc5l, Gm25338, Gm13484, Prpf40a, Ccdc148, Wdsub1, Marchf7, Gca, Cers6, Ppig, Erich2, Erich2os, Gorasp2, Gm26558, Tlk1, Cybrd1, Sp3os,
Ola1, Sp9, Gpr155, Plekha3, Nckap1, Clp1, Ptprj, Slc39a13, Ddb2, Arhgap1, Ambra1, ENSMUSG00000087018, Prdm11, Api5, Cat, Nat10, ENSMUSG00000076233, Prrg4, Eif3m, Elp4, Immp1l, Lgr4, Slc12a6, ENSMUSG00000096764, Dph6,
Gm13972, Ankrd63, Rpusd2, Vps18, Ehd4, Stard9, AV039307, Ttbk2, Tubgcp4, Zscan29, Duoxa1, Shf, Bloc1s6, Bloc1s6os, ENSMUSG00000085797, Eid1, Trpm7, ENSMUSG00000103957, Nphp1, Bub1, Pdyn, Stk35, Lzts3, Itpa, Adissp,
ENSMUSG00000087405, Shld1, Ism1, ENSMUSG00000085071, Kif16bos, Dstn, Polr3f, Dzank1, Crnkl1, Cfap61, Kiz, Gm14116, Gzf1, E130215H24Rik, Snph, H13, Id1, Dnmt3b, ENSMUSG00000079000, Cbfa2t2, Dynlrb1, Acss2, ENSMUSG00000085010, Gss, Edem2,
5430405H02Rik, Rpn2, Mroh8, Manbal, Blcap, Ctnnbl1, Tti1, Rprd1b, Snhg17, Arhgap40, Lpin3, Gm16751, Ift52, Sdc4, Sys1, Ube2c, ENSMUSG00000086453, Snx21, Ctsa, Ddx27, Znfx1, Zfas1, Gm25878, ENSMUSG00000098430, Gm23201,
ENSMUSG00000077698, Gm11476, ENSMUSG00000085914, Gm20431, Peds1, Fam209, Gm14326, Psma7, Ss18l1, Slco4a1, Ppdpf, Gmeb2, Prpf6, Rbis, Gyg1, Nceh1, Lrrc31, Prkci, Ndufb5, Mrpl47, Dcun1d1, ENSMUSG00000085655, Spry1, Gm42922, Plk4,
ENSMUSG00000103843, Proser1, Ufm1, Supt20, Rfxap, Serp1, Eif2a, ENSMUSG00000106553, Trim59, Kpna4, Gm37685, Rapgef2, 6430573P05Rik, Plrg1, Lrba, Hdgf, Mrpl24, ENSMUSG00000097280, Ubqln4, Lamtor2, Scamp3, Mtx1, Mir92b, Pbxip1, 4632404H12Rik,
Gm24608, Mir7669, Gm23723, Gm43712, Gm24185, Ilf2, Chtop, S100a11, Lysmd1, Scnm1, Gabpb2, Gm16740, Mir7014, Ciart, Anp32e, Mtmr11, Sf3b4, ENSMUSG00000097204, H3c15, Gm20632, ENSMUSG00000087610, Ankrd34a, Ankrd35, Tent5c, Man1a2,
Slc22a15, Gm43242, Bcas2, Syt6, Dclre1b, Ap4b1, Gm43064, Bcl2l15, Atp5pb, Gm42890, Gm38253, ENSMUSG00000050179, ENSMUSG00000098108, Gnai3, Atxn7l2, ENSMUSG00000088185, Stxbp3, Prmt6, ENSMUSG00000057359, Mir760, ENSMUSG00000105057, Gm43288, Camk2d, Gm43010, Gm43653,
Papss1, Ints12, Gstcd, Cisd2, Nfkb1, H2az1, ENSMUSG00000105676, ENSMUSG00000088932, Gm19708, Trmt10a, Mttp, Adh5, Gbp7, Gtf2b, Ssx2ip, Usp33, Msh4, Acadm, Ankrd13c, Plag1, Chchd7, Asph, ENSMUSG00000092724, Ndufaf6, Tmem64,
ENSMUSG00000084190, Ripk2, Ndufaf4, Ankrd6, Aco1, Aptx, Nfx1, Clta, ENSMUSG00000102880, Zbtb5, 1700055D18Rik, Dcaf10, Trim14, Gm16731, Coro2a, Tbc1d2, Rad23b, Dnajc25, ENSMUSG00000092345, Hsdl2, Snx30, Whrn, Tmem268, ENSMUSG00000086413, Dennd4c,
Wincr1, Gm12602, Mtap, Cdkn2b, Gm12609, ENSMUSG00000085710, Usp1, ENSMUSG00000086096, Usp24, Ssbp3, Mrpl37, Lrrc42, Ift25, Yipf1, 4933424M12Rik, Zyg11b, ENSMUSG00000083957, Osbpl9, Eps15, Tal1, Gpbp1l1, Gm25137, Urod, Gm26330, Snord55,
ENSMUSG00000096280, Atp6v0b, Cdc20, Ppih, Ccdc30, Nfyc, Tmco2, Gm55994, Rragc, Gm12905, Snip1, Adprs, AU040320, Ncdn, Zmym4, Zmym6, Tmem35b, Smim12, Zfp362, S100pbp, Yars1, Marcksl1, Ccdc28b, Gm12967, ENSMUSG00000099322,
Gm12962, Snora44, ENSMUSG00000064949, ENSMUSG00000080615, Snora73a, Snhg3, Eya3, Themis2, Stx12, Fam76a, Pigv, Rps6ka1, Dhdds, Aunip, Rsrp1, Zbtb40, Usp48, Ece1, Kif17, ENSMUSG00000086159, Padi6, Necap2, Zbtb17, Dnajc16, Zfp984,
Ubiad1, Cenps, Slc45a1, Dffb, Cep104, Faap20, Cdk11b, Gm16023, Fndc10, Tmem240, 1500002C15Rik, Tmem278, Dvl1, Gm37090, Noc2l, Gm6586, Gm17091, Gsap, Fastk, Mir671, Xrcc2, Il6, Selenoi, Preb, Slc5a6,
Atraid, Mpv17, Yes1, Ywhah, Gm43851, Fam193a, Gm43457, Rgs12, Ablim2, Zbtb49, Lyar, Tmem128, Bod1l, Gm42555, Cd38, Lcorl, ENSMUSG00000105459, Pi4k2b, Zcchc4, Wdr19, 9130230L23Rik, 1700126H18Rik, ENSMUSG00000084108, Gm43792, Slc30a9,
Gnpda2, Ociad1, Dcun1d4, Sgcb, Gm43799, Scfd2, Srd5a3, Srp72, Gm34648, Slc4a4, Gm9958, Cxcl2, Mthfd2l, Gm19619, Cxcl9, ENSMUSG00000060183, Gm2673, Septin11, Gm43173, Mrps18c, Helq, Gm43511, ENSMUSG00000106586, 1700016H13Rik, Gm43855,
Gbp10, Zfp326, Glmn, Rpap2, ENSMUSG00000090030, Ccdc18, Pcgf3, Gm15446, Gm35315, Pole, Pxmp2, Gm15792, Ddx51, Noc4l, Ulk1, Gm43336, Gltp, ENSMUSG00000106838, Gm13832, ENSMUSG00000086047, Taok3, Drc10, Tpcn1, Ddx54, Rita1,
Dtx1, Ptpn11, Rpl6, Gm26205, Trafd1, Gm42020, Sh2b3, Fam216a, Gpn3, Orai1, ENSMUSG00000106555, Gm43412, Zcchc8, Vps37b, ENSMUSG00000106261, Snrnp35, Ddx55, Ccdc92, Zfp664, Ncor2, Bri3bp, Cct6a, Chchd2, Gusb, Rcc1l,
B230377A18Rik, Rfc2, Hip1, Ift22, 4933404O12Rik, Ap1s1, ENSMUSG00000106237, Mospd3, ENSMUSG00000105408, ENSMUSG00000029720, Fbxo24, Lrch4, Nyap1, Spacdr, Ppp1r35, ENSMUSG00000106435, Trappc14, 6330418K02Rik, Chlsn, 4930500L23Rik, Gm42424, Snx8, Amz1, Rac1, Usp42,
Eif2ak1, Trrap, Cdk8, Uspl1, Mm2pr, B3glct, Brca2, Umad1, Gm45062, Tmem106b, Met, ENSMUSG00000098525, Wnt16, Gm42856, Gcc1, Tnpo3, Trim24, Parp12, 4930599N23Rik, Kdm7a, Gm49041, Dennd11, Trbv23, Trbd1, Trbj2-1,
Trbj2-2, Sval1, Fam131b, 2010310C07Rik, Pdia4, Zfp282, Gimap1, Gm28053, Gimap5, ENSMUSG00000107990, Hoxa4, Avl9, ENSMUSG00000108080, Pyurf, Abcg2, Mad2l1, Rpl34-ps1, Gm44130, Suclg1, Gm44145, 2310069B03Rik, Mob1a, Zfp638, Exoc6b, C87436,
Mxd1, Anxa4, Gfpt1, Arhgap25, Gm44198, Mgll, ENSMUSG00000097730, Tpra1, Gm44204, Txnrd3, Frmd4b, ENSMUSG00000088699, Gm44169, ENSMUSG00000098674, Srgap3, Gm44081, Brpf1, Gm43935, Prrt3, Emc3, Fancd2, Brk1, Tsen2, Rpl32, Snora7a,
Tmcc1, Gm44103, Gm29509, Csgalnact2, Fbxl14, Wnk1, Il17ra, Atp6v1e1, Gm4651, Gm44148, Foxj2, Gm26826, Lpcat3, Tpi1, Gpr162, Cops7a, Ing4, Gm44597, Tapbpl, Parp11, Gm44009, Cd69, Klra5, Apold1, Hebp1,
Atf7ip, Gm44140, Smco3, Lmntd1, Gm43909, Gm15781, Cnot3, ENSMUSG00000085039, Lair1, Ppp1r12c, Gm24537, Ube2s, Isoc2a, Zfp784, Zfp787, ENSMUSG00000109080, Zfp582, Gm44697, Zfp324, Gm45510, Tmem160, Ccdc61, Mypop, Sympk, Foxa3,
Dmpk, Fbxo46, Relb, Nectin2, Cblc, Gm16174, Zfp61, Irgq, Rabac1, Zfp526, Erf, Cxcl17, ENSMUSG00000108579, Gm44641, Sptbn4, Blvrb, Gm44710, Fbxo17, Gm44702, Gm44699, Yif1b, Dpf1, Zfp30, Mir7668, Zfp383,
Zfp14, Arhgap33, Kmt2b, Mir3569, Cox6b1, Gpi1, Kctd15, Gm17983, AI987944, Gm17102, Etfb, Etfbl, ENSMUSG00000108783, Josd2, Vrk3, Zfp473, Ptov1, Fuz, Gm15545, Prmt1, Rps11, Ppfia3, Mtag2, Gm45619, Nucb1,
Saal1, Gtf2h1, Hps5, Misfa, Gm45282, Gm44822, Nipa2, ENSMUSG00000087178, Gm18453, Klf13, Tars3, ENSMUSG00000080609, Slco3a1, Akap13, Gm44695, Gm26729, Aen, Polg, ENSMUSG00000108599, Mesp1, Sema4b, Sec11a, Pde8a, 3110040N11Rik, Gm45845,
Gm45016, Btbd1, A530021J07Rik, Stard5, Gm16638, ENSMUSG00000085080, ENSMUSG00000109341, Eed, E230029C05Rik, Sytl2, Ccdc90b, Pcf11, Rab30, ENSMUSG00000074024, Nars2, C230038L03Rik, Tsku, Gm18943, Gdpd5, Snord15a, Rnf169, Pgm2l1, Gm34821, Rab6a, Mrpl48,
Plekhb1, Relt, Rrm1, Arfip2, ENSMUSG00000089847, Gm45799, Ilk, Or2ag2, Snora3, Akip1, Dennd5a, Tmem41b, 1600010M07Rik, Swap70, Eif4g2, Btbd10, Copb1, Calca, Smg1, 4930583K01Rik, Gde1, Knop1, Iqck, Lyrm1, Dcun1d3,
Slc68a2, Cdr2, Ubfd1, Ears2, Gm44663, Nsmce1, Il4ra, Spns1, Eif3c, Mvp, Pagr1a, Pagr1b, Spn, ENSMUSG00000000486, Dctpp1, ENSMUSG00000108760, Prr14, Fbxl19, Zfp646, Kat8, Fus, ENSMUSG00000108437, Rgs10, Ate1, 5830432E09Rik,
Caly, Echs1, Or6f2, Sirt3, Psmd13, Pgghg, Ifitm1, Gm10575, Dusp8, ENSMUSG00000109958, ENSMUSG00000109936, Phlda2, Tnfrsf26, E230032D23Rik, ENSMUSG00000085745, Fadd, LTO1, Bc1, Xab2, Pet100, Evi5l, ENSMUSG00000096957, Arhgef7, Cul4a, Pcid2,
Slc9d1, Dcun1d2, ENSMUSG00000107742, Tfdp1, 6820431F20Rik, Smim19, Slc20a2, Polb, Ikbkb, Plat, Adam3, Gm16933, Gm45342, Plpp5, Rnf170, Hook3, Gm45692, Rab11fip1, Dctn6, Saraf, Tnks, ENSMUSG00000054247, Prag1, Asah1, Ufsp2,
Cfap96, Trappc11, Tmem192, Naf1, Zfp930, Zfp868, Zfp866, Kxd1, Gm45546, ENSMUSG00000080058, Ifi30, ENSMUSG00000110575, Mast3, Abhd8, Mrpl34, Fcho1, Zfp617, Prmt9, Tmem184c, Gm30329, Anapc10, Abce1, Gm9725, Prkaca, Gm37352,
Ier2, Farsa, Junb, Vps35, Orc6, Dnaja2, Gm22305, ENSMUSG00000098534, Cyld, Mt1, Cpne2, Psme3ip1, Rspry1, Got2, Tmem208, Fbxl9, Vps4a, Gm16208, Pdf, Wwp2, Zfp612, Pdpr, ENSMUSG00000084808, Rfwd3, Tmem170,
Adat1, Plcg2, Mbtps1, Clmb, Slc7a5, ENSMUSG00000074052, Banp, Gm27011, Zc3h18, Cyba, Piezo1, Trappc2l, Galns, Nup133, Gm45890, Disc1, Gm11168, Gm10720, Gm10717, Gm10715, Mir101c, Alkbh8, Gm47535, Fut4, 1700012B09Rik,
Mre11a, Ankrd49, Zfp558, Zfp266, Gm50491, Carm1, ENSMUSG00000110759, Gm39317, Fli1, Ets1, Stt3a, Gm26787, Vwa5a, Gramd1b, 1700063D05Rik, Gm36435, Gm48604, Gm47232, ENSMUSG00000111264, Arcn1, Gm5617, Rbm7, Pts, Gm47077, Ddx10,
Acat1, Gm48292, Mir5710, Skic8, Fbxo22, Hmg20a, Peak1, Snx33, Sin3a, Neil1, Cox5a, Gm20275, ENSMUSG00000074256, Pias1, ENSMUSG00000094201, Tipin, Pif1, Trip4, Ppib, Snx1, Gm15563, Rab8b, Rps27l, Gm22145, C2cd4b,
Gm28731, Ccnb2, Polr2m, Gm27255, Ccpg1, Pierce2, Gnb5, ENSMUSG00000111348, Elovl5, Fbxo9, Filip1, Gm20648, Irak1bp1, Ube3d, Gm10634, Mthfsl, Tbc1d2b, Pls1, Tfdp2, ENSMUSG00000102097, Copb2, ENSMUSG00000051074, Armc8, Stag1, Ppp2r3a,
Nprl2, Cyb561d2, Tusc2, Nckipsd, ENSMUSG00000025646, Map4, Smarcc1, Mir6236, Scap, Kif9, Ccrl2, Clasp2, Bcl2a1c, Dync1li1, Dlec1, Myd88, Acaa1a, Gm26448, ENSMUSG00000110730, Zkscan7, 1110059G10Rik, Kif15, Tmem158, Sacm1l, Fyco1,
Ppp2r3d, Gm14380, Mir500, Ccdc22, Gm36995, Ftsj1, Uba1, Slc25a5, Ndufa1, Rnf113a1, Zbtb33, C1galt1c1, Gm14619, Hprt1, Mospd1, Htatsf1, Fmr1, ENSMUSG00000098736, Ids, Rpl10, Slc10a3, Mtcp1, Brcc3, Cmc4, Fam90a1b,
Apoo, Yipf6, Pja1, Gm9050, Ftx, Gm14876, ENSMUSG00000082939, Gm14882, Gm14835, 2810403D21Rik, Cstf2, ENSMUSG00000083379, Gm15161, Rragb, Ap1s2, Prps2, Gm5694, ENSMUSG00000079671, Mybl1, Sgk3, Tcf24, ENSMUSG00000104025, Gm5523, Rdh10, Ube2w,
Gm38342, Mcm3, Gm20587, Paqr8, 6720483E21Rik, Prim2, 1700001G17Rik, ENSMUSG00000101223, Gm37127, Uggt1, Arid5a, Zap70, ENSMUSG00000103159, Inpp4a, ENSMUSG00000102231, Unc50, Coa5, ENSMUSG00000089767, Gm26805, Eif5b, Txndc9, Rev1, Aff3, Rnf149, Creg2,
Slc9a2, ENSMUSG00000041878, Slc39a10, Gm37393, Nabp1, Gm28177, Gm18301, Gm16107, Mstn, Osgepl1, Stk17b, Pgap1, Ankrd44, Kctd18, Sgo2a, ENSMUSG00000089822, Bzw1, Ppil3, Nif3l1, Ndufb3, Hycc2, Gm37760, Trak2, Als2, Nbeal1,
Abi2, ENSMUSG00000083118, Rpl17-ps1, Nrp2, Eef1b2, Ndufs1, ENSMUSG00000098850, Snora41, Gm26457, ENSMUSG00000105060, Klf7, Mettl21a, Gm28982, Fzd5, Plekhm3, Cryga, Gm28845, Kansl1l, Tmem169, Pecr, Arpc2, Gm37503, Gm37931, Catip, Zfand2b,
Ankzf1, Atg9a, Glb1l, Stk16, Tuba4a, Wdfy1, Serpine2, Gm37645, Gm36999, Trip12, Fbxo36, Gm16038, Sp110, Gm16094, 9930111H07Rik, Spata3, 2810459M11Rik, Psmd1, ENSMUSG00000101328, Gm37152, Akp-ps1, Efhd1os, Dgkd, Usp40, Gm52971,
Gm15370, Ugt1a1, Trpm8, Rbm44, Ramp1, Erfe, Ilkap, Ift54, Asb1, Gm29101, Or9s13, Thap4, Atg4b, Gm53038, Gin1, Ppip5k2, 1810006J02Rik, Zcchc2, Gm7160, Serpinb7, Gm24553, Gm26080, Ralb, Gm27184, Tmem185b,
Ptpn4, Dbi, 3110009E18Rik, Steap3, Insig2, Gm37174, Actr3, Tmem163, Mcm6, Cd55, ENSMUSG00000085526, ENSMUSG00000088779, Dstyk, Atp2b4, Gm38140, Tmem183a, Rnpep, Ipo9, Gm37759, ENSMUSG00000103594, ENSMUSG00000104509, Zfp281, Platr23, ENSMUSG00000097113, Gm4258,
Gm26930, Ptprc, ENSMUSG00000102822, Gm37423, ENSMUSG00000085361, Aspm, Gm5835, Cdc73, Rbm6-ps2, Pla2g4a, ENSMUSG00000102095, Ncf2, Lamc1, Dhx9, BC034090, ENSMUSG00000093286, Ralgps2, ENSMUSG00000101905, 4930523C07Rik, ENSMUSG00000104111, Cacybp, 4933417C20Rik, Gm50452, Snord80, Snord78,
Gm23212, ENSMUSG00000105780, Prrc2c, Kifap3, Scyl3, Gm38325, ENSMUSG00000103242, Cd247, Gm37469, Gpa33, Tada1, Tmco1, Aldh9a1, Fcgr3, ENSMUSG00000099119, Adamts4, B4galt3, Usf1, Pea15a, Igsf8, Gm7804, ENSMUSG00000104351, Slamf8, Ifi208, Gm7871,
Ifi211, Olfr1566-ps1, Cep170, Hnrnpu, Gm38300, Kif26b, Itpkb, Mir6904, Acbd3, Tmem63a, Nvl, Srp9, Gm37542, Tlr5, Mia3, Taf1a, Hhipl2, Dusp10, 1700056E22Rik, Iars2, Gm37785, Spata17, Gpatch2, Esrrg, Pacc1,
Nek2, Gm38037, Slc30a1, Rcor3, Gm10516, Gm37055, Gm37103, Irf6, A130010J15Rik, Gm37942, Gm16897, ENSMUSG00000099208, Mthfd1l, Zbtb2, Rmnd1, Dcph1, Fbxo5, Ipcef1, Ulbp1, Pcmt1, Ppil4, Ginm1, Gm30906, Gm48743, Stxbp5,
ENSMUSG00000112146, Shprh, Fuca2, Adat2, Pex3, Abracl, Reps1, Hebp2, Gm4922, Pex7, ENSMUSG00000111447, Gm48651, Gm10825, ENSMUSG00000097012, Snora33, Gm23130, ENSMUSG00000080486, Gm53002, Stx7, Enpp1, Med23, Arg1, ENSMUSG00000112758, Ptprk, Gm18508,
Rnf146, Gm30698, Cenpw, Tspyl1, Hdac2, Tube1, Fam229b, Slc60a2a, Afg1l, Sec63, Bend3, Gm47926, Crybg1, ENSMUSG00000075162, Gm47389, Gm22503, Prep, Hace1, Gm47017, Lilrb4a, ENSMUSG00000112766, Gopc, Gm47580, Nus1, Asf1a,
Gm47917, ENSMUSG00000112327, Ccdc138, Gm23223, Mcu, ENSMUSG00000071280, Micu1, Spock2, ENSMUSG00000077090, Slc29a3, Gm36750, Sgpl1, Pald1, Gm28447, Tspan15, Hk1, Hk1os, Kifbp, ENSMUSG00000105203, Gm26479, ENSMUSG00000088674, Pbld1, Sirt1, Ctnna3, Reep3,
Nrbf2, Zfp365, Gm48023, Tfam, Gnaz, Bcr, Specc1l, Gm46234, Snrpd3, Gucd1, Ggt5, ENSMUSG00000055872, Ddt, Smarcb1, Chchd10, Dip2a, Pcnt, Pcbp3, ENSMUSG00000112773, Dnmt3l, Gatd3a, Gm47976, ENSMUSG00000112641, Rrp1, ENSMUSG00000112652,
Gm47015, Plpp2, Mier2, Madcam1, Gzmm, Hcn2, Grin3b, Stk11, Pwwp3a, Mex3d, Tcf3, ENSMUSG00000089228, Atp8b3, Rexo1, Csnk1g2, Mknk2, Sf3a2, Plekhj1, Mir1982, Sppl2b, Lsm7, Diras1, Gm16099, Sgta, Pias4,
Snord37, Celf5, Gna11, Ankrd24, Gm10778, Gm4924, Tdg, Slc41a2, Gm40723, Aldh1l2, Washc4, 1500009L16Rik, Platr7, Fhl4, Tmem263, Pwp1, Prdm4, Gm19989, Gm29807, Arl1, Gm4925, Utp20, Gas2l3, Ikbip, Apaf1,
Gm24119, Gm17745, Usp44, Gm48126, Tmcc3os, Plxnc1, Gm29684, Socs2, Mrpl42, Ube2n, Nudt4, ENSMUSG00000112439, Gm47669, ENSMUSG00000117008, ENSMUSG00000094523, Gm48427, Gm33782, ENSMUSG00000094249, ENSMUSG00000112354, ENSMUSG00000080347, Poc1b, Galnt4, Gm48768, ENSMUSG00000112544, LOC118567817,
Cep290, Tmtc3, Ccdc59, Mettl25, Nav3, Bbs10, Tspan8, Gm31593, Gm26579, Frs2, Lyz1, Cpm, Nup107, Ifng, Gm49751, Ifngas1, Gm38141, ENSMUSG00000093030, Gm48435, Gns, Gm18730, Rassf3, ENSMUSG00000112539, ENSMUSG00000111926, Gm48875,
Sros1, ENSMUSG00000112417, Usp15, ENSMUSG00000099088, Gm4129, Tafa2, Atp23, Ctdsp2, Tsfm, Os9, Gm23664, Pip4k2c, Arhgap9, Nxph4, ENSMUSG00000087163, Naca, Rbms2, Timeless, Stat2, ENSMUSG00000088393, Smarcc2, Mir8105, Rps26, Suox, Gm31793,
Sfi1, Gm12735, ENSMUSG00000082658, Pla2g3, Sf3a1, Ccdc157, Castor1, Zmat5, Uqcr10, Nipsnap1, Thoc5, Rasl10a, Znrf3, Dbnl, Polm, Ykt6, Nudcd3, A730071L15Rik, H2az2, Gm22123, Gm11979, Ikzf1, ENSMUSG00000085652, Ppp3r1, Spred2,
Cep68, Lgalsl, Gm12037, Gm12039, Ugp2, Gm12043, Tmem17, ENSMUSG00000077621, B3gnt2, ENSMUSG00000092626, Cct4, Fam161a, Xpo1, Usp34, Pus10, Pex13, ENSMUSG00000032985, Cfap36, Ccdc88a, Gm12094, Psme4, Gpr75, Stc2, Gm12108, Snrnp25,
ENSMUSG00000085676, Npm1, Ranbp17, ENSMUSG00000080749, Slu7, Pwwp2a, Gm12158, Cyfip2, Gm16170, ENSMUSG00000081791, Cnot6, Rasgef1c, Gm12195, Zfp354c, Phykpl, Nhp2, Rmnd5b, Sec24a, Jade2, 9530068E07Rik, Hspa4, Mir6920, Sowaha, ENSMUSG00000054450, Kif3a,
A430108G06Rik, Slc22a21, Il3, Lyrm7, Hint1, Slc36a1, Atox1, Mfap3, Fam114a2, Galnt10, Sap30l, 2010001A14Rik, Gm12250, Zfp692, Gm12259, Zfp39, ENSMUSG00000086063, H2bc27, Trim17, H2ac25, H2bc26, ENSMUSG00000106175, 2310033P09Rik, ENSMUSG00000072898, Arf1,
Nt5m, Pemt, Gid4, Atpaf2, Mief2, Mir5100, Shmt1, Map2k3, Usp22, B9d1, ENSMUSG00000060808, Akap10, Adora2b, ENSMUSG00000081340, Hs3st3b1, Cox10, ENSMUSG00000087497, Adprm, Sco1, Stx8, Cfap52, Hes7, Cntrob, Trappc1, Chd3,
Cyb5d1, Naa38, Kdm6bos, ENSMUSG00000086591, Trp53, Fxr2, Gm12309, Mpdu1, Mir1934, ENSMUSG00000084708, Chrnb1, Spem2, Phf23, Slc16a13, Mir7115, Mink1, Slc25a11, Rnf167, Pfn1, Eno3, Rpl23a-ps2, Dhx33, Nlrp1a, Nlrp1c-ps, Pimreg,
Txndc17, 4933427D14Rik, Gm57849, Mybbp1a, Camkk1, 4732414G09Rik, Haspin, P2rx5, Ccdc92b, ENSMUSG00000093164, Slc43a2, Inpp5k, Liat1, Vps53, Nxn, ENSMUSG00000087398, Git1, Gm10392, Nufip2, Phf12, Dhrs13, Dhrs13os, Flot2, Rpl23a, Supt6,
Sdf2, Unc119, Slc13a2, Sarm1, Poldip2, Vma12, AU040972, Rab11fip4os2, ENSMUSG00000086474, Rad51d, Nle1, AA465934, Ap2b1, Mmp28, Heatr9, Ddx52, Tada2a, Znhit3, Brip1, Tubd1, Rps6kb1, Smg8, Ska2, Prr11, ENSMUSG00000096205,
ENSMUSG00000098943, ENSMUSG00000105025, ENSMUSG00000098641, ENSMUSG00000104896, Srsf1, Gm11508, Vezf1, Mir378b, Coil, Gm11496, Cacna1g, Mrpl27, Pdk2, Itga3, Fam117a, Phb1, Abi3, Gngt2, Ube2z, ENSMUSG00000078706, Hoxb9, ENSMUSG00000075589, Pnpo, Kpnb1, Arhgap23,
Srcin1, Pip4k2b, Mir8102, Spmap1, Fbxo47, Gm11630, Arl5c, Stard3, 1700003D09Rik, Dnajc7, Nkiras2, Hspb9, Kcnh4, Ghdc, Stat3, Naglu, Ezh1, Ramp2, Cntd1, Aarsd1, ENSMUSG00000085594, 4930417O22Rik, Dusp3, Cfap97d1, Lsm12,
Atxn7l3, Mir6930, Eftud2, Dnaaf19, Plcd3, Acbd4, Hexim2, Map3k14, ENSMUSG00000078635, Nsf, Gm11661, Gm22000, ENSMUSG00000082706, Itgb3, Tlk2, ENSMUSG00000099681, Mrc2, LOC115487808, Gm11640, Kcnh6, Cd79b, Tex2, Bptf, Pitpnc1, Helz,
ENSMUSG00000059706, Prkca, Gm11656, ENSMUSG00000082544, Axin2, Prkar1a, Abca5, 4732490B19Rik, Sstr2, Gm11736, ENSMUSG00000083769, Cd300a, Nat9, Slc38a12, Jpt1, Sumo2, Slc25a19, Tmem94, Llgl2, Itgb4, Galk1, Acox1, Ten1, Exoc7, Foxj1,
Ube2o, Snhg16, Snord1c, Jmjd6, Mettl23, Cant1, Mir1932, Endov, A930037H05Rik, Nptx1, Gm11762, Cep131, Reno1, ENSMUSG00000043993, Nploc4, Slc25a10, ENSMUSG00000086929, P4hb, Alyref, Anapc11, Pcyt2, Sirt7, Mir6936, Aspscr1, Cenpx,
Lrrc45, Fasn, Ccdc57, Slc16a3, Gm11792, Narf, Foxk2, Tbcd, Rab10os, Rab10, Kif3c, Asxl2, 1110002L01Rik, Efr3b, Dnajc27, Gm48610, Sf3b6, Ubxn2a, Ldah, Rhob, Ddx1, Mir6387, Trib2, Gm22748, ENSMUSG00000062352,
Iah1, Ywhaq, Gm4419, Kidins220, ENSMUSG00000113774, Rps7, Tmem18, Ccdc71l, ENSMUSG00000112865, Nampt, Gm7002, Tspan13, ENSMUSG00000113933, G2e3, Ap4s1, Arhgap5, ENSMUSG00000096349, Mettl28, Srp54a, Psma6, Sec23a, Gm22973, Trappc6b, Gm527, Prpf39,
Fkbp3, Lrr1, Actr10, Timm9, 2700049A03Rik, Jkamp, L3hypdh, Six4, Prkch, ENSMUSG00000118552, Churc1, ENSMUSG00000112150, Tmem229b, Arg2, 9430078K24Rik, ENSMUSG00000112545, Exd2, Med6, Gm49654, Gm47748, Gm47943, Acot3, Gm40474, Pnma1, ENSMUSG00000113776,
Gm47447, Ltbp2, Ylpm1, Eif2b2, Jdp2, Gm47863, Batf, ENSMUSG00000075973, ENSMUSG00000106297, 4732487G21Rik, Angel1, Irf2bpl, Cipc, Gstz1, Pomt2, Ahsa1, Vipas39, ENSMUSG00000106561, Gm8557, Slirp, ENSMUSG00000079036, Dio2, Gm26512, Galc, Gm47439,
Spata7, Ptpn21, Ttc8, Gm47177, ENSMUSG00000114190, Gm48147, Gm10432, Gm48381, Gm25801, Fbln5, Rin3, Golga5, Ppp4r4, Serpina3a, ENSMUSG00000113535, Atg2b, Gskip, Gm16084, Wars1, Wdr25, Gm27528, ENSMUSG00000097451, Mok, 4921507G05Rik, ENSMUSG00000114110,
Ckb, Trmt61a, Rd3l, Mir203, Gm47474, ENSMUSG00000097476, Brf1, 9230104M06Rik, Mta1, Crip1, ENSMUSG00000102524, ENSMUSG00000105438, Ighv1-12, ENSMUSG00000104422, Ighv1-42, ENSMUSG00000094787, ENSMUSG00000104593, Ighv1-67, ENSMUSG00000096150, Dync2i1, Sp8, ENSMUSG00000114030, Gm48838, Akr1c18, Gm47925,
Wdr37, Gtpbp4, ENSMUSG00000088609, Gm47405, Ryr2, Mtr, Ero1b, Gm48783, Lyst, Gng4, Arid4b, B230303A05Rik, Zscan12, Zkscan4, ENSMUSG00000105238, H2ac15, H2bc15, H4c17, ENSMUSG00000105256, Mir1983, ENSMUSG00000105839, Prss16, H2bc11, ENSMUSG00000104771, ENSMUSG00000105924,
H3c4, H4c4, ENSMUSG00000106595, H2ac4, ENSMUSG00000106203, H3c2, Scgn, Carmil1, ENSMUSG00000085603, Dcdc2a, Mir6368, ENSMUSG00000087220, Gm25186, 1110046J04Rik, Tubb2a, Tubb2b, Psmg4, Gm47150, ENSMUSG00000114665, Gm47754, ENSMUSG00000114732, Snrnp48, Eef1e1, Gm47061, Gcnt2,
Tmem14c, Gm26877, Hivep1, Gm47597, Rnf182, Cd83, ENSMUSG00000113458, A330076C08Rik, Mylip, 5033430I15Rik, Atxn1, Kif13a, ENSMUSG00000097375, Phf2, ENSMUSG00000086889, Nxnl2, Sema4d, Syk, Gm16578, Simc1, Arl10, Unc5a, Uimc1, Nsd1, Gm47816,
Rab24, B4galt7, Spock1, Hnrnpa0, ENSMUSG00000076246, Zfp935, Gm5141, ENSMUSG00000113637, Gm47584, Fancc, ENSMUSG00000102282, Habp4, Gm47003, Gm47250, Zfp457, Zfp748, 9430065F17Rik, Krabd5, 4930525G20Rik, Clptm1l, Sdha, Ccdc127, Mir692-3, Zfp825, Gm49763,
Gm47467, Rhobtb3, Arsk, Skic3, Gm31219, ENSMUSG00000114372, Rasa1, ENSMUSG00000089940, Tmem167, Xrcc4, Acot12, 4833422C13Rik, Fam151b, Gm4814, Tent2, Dmgdh, Lhfpl2, ENSMUSG00000114056, Aggf1, F2rl1, Sv2c, ENSMUSG00000100475, Gfm2, Nsa2, Gm5086,
Gm47577, Btf3, Gm9828, Ptcd2, Mrps27, ENSMUSG00000097828, ENSMUSG00000114282, Rad17, ENSMUSG00000052293, ENSMUSG00000078941, Ccdc125, Kdg4, Gm36994, Gm47533, Gm54655, Erbin, Nln, Ppwd1, Cenpk, Cwc27, Srek1ip1, Htr1a, Gm31452, Plk2, ENSMUSG00000109853,
ENSMUSG00000114320, ENSMUSG00000085204, Ccno, Mcidas, Gzma, Gzmk, Gm47426, Snx18, Gm29767, Gm18945, Nnt, ENSMUSG00000116207, Paip1, 1700074H08Rik, ENSMUSG00000072723, Gm26661, Flnb, Kctd6, Fhit, Cep15, Gm49355, Thoc7, Gm47794, Rpl15, Gm21738,
Rtraf, Mss51, Ppp3cb, 1810062O18Rik, Sec24c, Chchd1, ENSMUSG00000097577, Plau, Gm37590, Rps24, Gm32307, Zcchc24, Anxa11, Dennd6a, Gm49616, ENSMUSG00000093034, Tasor, Ccdc66, Il17rb, Chdh, Gm18760, Stimate, Nek4, Gnl3, Gm49309,
ENSMUSG00000115120, Gm49201, Gm49364, Gm17173, Gm49194, Ero1a, Cnih1, Gm48933, Gm49189, Dlgap5, Gm49310, Gm6498, Ttc5, Tep1, Gm26782, Rnase4, Ang, Arhgef40, Hnrnpc, Mettl3, Trav2, ENSMUSG00000106481, Trav11n, Gm18711, ENSMUSG00000105090,
Trdv4, Traj42, Traj41, Traj24, Traj23, Traj9, Traj8, Traj6, ENSMUSG00000076928, Mmp14, Ajuba, 4931414P19Rik, Mir686, Cdh24, Gm17606, Homez, Ppp1r3e, Gm23596, Dhrs4, ENSMUSG00000115778, Rnf31, Psme2, Ltb4r1, Cma2, Gzmg,
Pspc1, Gjb2, Cryl1, Sap18, Mir3077, Ska3, Mrpl57, Micu2, ENSMUSG00000097303, Rcbtb1, Mipep, Mipepos, Tnfrsf19, 1700109G14Rik, ENSMUSG00000099039, Defb42, Xkr6, ENSMUSG00000087652, Pinx1, Kif13b, Gm26225, Zfp395, Gm48449, Nuggc, Trim35,
1700001G11Rik, Ppp2r2a, ENSMUSG00000098365, Ebf2, ENSMUSG00000093744, Chmp7, Tnfrsf10b, Bin3, 9930012K11Rik, Dmtn, Dok2, Gm49293, Itm2b, Sucla2, Lrch1, ENSMUSG00000089733, Cog3, Slc25a30, Gtf2f2, Gm30246, Ccdc122, Lacc1, Dnajc15, Dgkh, Vwa8,
ENSMUSG00000115637, Gm49062, Bora, Mzt1, Klf5, Gm41230, Klf12, ENSMUSG00000088971, Cln5, Slain1, ENSMUSG00000093192, Obi1, Gm48937, ENSMUSG00000094275, ENSMUSG00000088802, Gpr180, Gm49179, Dnajc3, Hs6st3, Farp1, Slc15a1, Ubac2, ENSMUSG00000102112, Gm49236, Tm9sf2,
ENSMUSG00000085615, Tmtc4, Rimoc1, Ttc33, ENSMUSG00000087532, ENSMUSG00000114998, ENSMUSG00000115116, Gm49095, Dab2, Wdr70, Dnajc21, ENSMUSG00000088803, ENSMUSG00000115441, ENSMUSG00000115017, Drosha, 6030458C11Rik, ENSMUSG00000095678, Mir7117, Otulinl, Gm49215, Cct5, Atpsckmt, Rpl30, ENSMUSG00000115685, Stk3,
Fbxo43, ENSMUSG00000115811, Rnf19a, Ankrd46, Zfp706, Gm26766, Azin1, Atp6v1c1, Baalc, Lrp12, Eif3e, Eny2, Nudcd1, Trps1, Mir1907, Eif3h, Rad21, Mtbp, Mrpl13, Tbc1d31, Atad2, Fbxo32, Gm15943, Fam91a1, Gm24041,
Gm49498, Gm22521, St3gal1, ENSMUSG00000093387, Peg13, Ago2, 4933427E11Rik, Jrk, Zfp41, Top1mt, Gsdmd, Zfp623, Zfp707, ENSMUSG00000116120, Grina, Mir6953, Mir3079, Smpd5, Sharpin, Maf1, Hsf1, Bop1, Catsperq, Fbxl6, Slc52a2,
Gm49413, Rpl8, Gm49410, Myh9, Gm49490, Mfng, Gga1, ENSMUSG00000084864, Pdxp, H1f0, Gm49544, Gcat, Gm10863, Pick1, Gm49486, Gtpbp1, Cbx6, Npcd, Syngr1, Tab1, Mief1, Gm23220, Grap2, Gm49553, 8430426J06Rik,
ENSMUSG00000080527, Zc3h7b, Tef, Gm49476, Ccdc134, Septin3, Gm20324, Gm29019, Serhl, Rrp7a, Arfgap3, Ttll1, Pnpla3, Mir6392, Prr5, Nup50, Siral2, Atxn10, Lncppara, Trmu, Gm49548, Trabd, 1810021B22Rik, Mapk11, Plxnb2,
Cimap1b, Chkb, ENSMUSG00000079242, Gm44502, Slc2a13, Zcrb1, Pphln1, Adamts20, Ano6, Amigo2, Rpap3, Endou, Slc48a1, Asb8, Ccdc184, Tuba1b, ENSMUSG00000116223, Prpf40b, Racgap1, Cers5, Slc11a2, Letmd1, ENSMUSG00000097827, Csrnp2, Smagp,
Tamalin, A330009N23Rik, Gm5414, Krt8, Eif4b, Slc61a1, Pfdn5, Myg1, Sp7, ENSMUSG00000052414, Hoxc5, Mir615, Copz1, Zfp174, Zfp597, ENSMUSG00000005983, Ift38, ENSMUSG00000103481, Nlrc3, Trap1, Crebbp, Adcy9, Pam16, Vasn, Abat,
Litafd, Gm26822, ENSMUSG00000093897, ENSMUSG00000115911, Zc3h7a, Rsl1d1, 2610020C07Rik, Gm15897, Cpped1, Bfar, Pphln1-ps1, A930007A09Rik, Rrn3, Mir484, Gm15868, Cep20, Fgd4, Ppil2, Ccdc116, Ydjc, ENSMUSG00000096434, Smpd4, Ca15, Dgcr2, Gm20518,
Tango2, Iglj3, Iglj3p, Iglc2, Iglj2, Gm42870, Klhl24, Cyp2ab1, Psmd2, Fam131a, Gm22741, Ephb3, Gm49750, Dnajb11, Tbccd1, Gm26447, Gm24616, Gm6630, Hes1, Fam43a, Xxylt1, Acap2, Bdh1, Gm15743, Gm536
